# PMC5702855 F2

Organism: Homo sapiens
Source: Enrichr library PFOCR Pathways 2023
Set type: genes read from a pathway figure of a published paper
Resource: https://pfocr.wikipathways.org/

Genes (11):
- APC (APC regulator of Wnt signaling pathway)
- CD24 (CD24 molecule)
- CD44 (CD44 molecule (IN blood group))
- CIZ1 (CDKN1A interacting zinc finger protein 1)
- GLI1 (GLI family zinc finger 1)
- GSK3B (glycogen synthase kinase 3 beta)
- MTOR (mechanistic target of rapamycin kinase)
- SHH (sonic hedgehog signaling molecule)
- SMAD3 (SMAD family member 3)
- SMO (smoothened, frizzled class receptor)
- WIF1 (Wnt inhibitory factor 1)

Study: PMC5702855
